GO term: myelin assembly
Species: Macaca mulatta
Database: Gene Ontology annotations
Description: The process in which the wraps of cell membrane that constitute myelin are laid down around an axon in the central or peripheral nervous system.
Identifier: GO:0032288
Synonyms: myelin sheath assembly
Parent terms: is a cellular component assembly involved in morphogenesis; part of myelination
Child terms with annotated genes: paranodal junction assembly (3); central nervous system myelin formation (3); peripheral nervous system myelin formation (1)
Aspect: biological process
Evidence codes: IBA biological aspect of ancestor; IEA electronic annotation

Genes annotated directly (3):
- TPPP (tubulin polymerization promoting protein): involved in, IEA
- MBP (myelin basic protein): involved in, IEA
- PMP22 (peripheral myelin protein 22): involved in, IBA

Further genes annotated to more specific terms (7):
- UGT8 (UDP glycosyltransferase 8)
- TENM4 (teneurin transmembrane protein 4)
- CD9 (CD9 molecule)
- CNTN1 (contactin 1)
- MIOS (meiosis regulator for oocyte development)
- NCMAP (non-compact myelin associated protein)
- CNTNAP1 (contactin associated protein 1)
